# anion:anion antiporter activity (GO:0015301)

Organism: Caenorhabditis elegans
Source: WormEnrichr library GO Molecular Function AutoRIF
Set type: genes linked to the term through PubMed papers that mention both

Genes (15):
cbs-2, abts-1, clh-1, folt-1, icln-1, alfa-1, kcc-2, cah-1, cah-6, oat-1, exp-1, clh-3, gck-3, folt-2, oct-2
